Organism: Homo sapiens
Source: SynGO expert annotations, shown on human orthologs

Genes annotated directly (2):
- ABHD17A (abhydrolase domain containing 17A, depalmitoylase): (Cultured neurons, Over-expression, Confocal) PMID 27307232
- ABHD17B (abhydrolase domain containing 17B, depalmitoylase): (Cultured neurons, Over-expression, Confocal) PMID 27307232

Synaptic term: anchored component of postsynaptic recycling endosome membrane
Identifier: GO:0099033
Parent terms: under postsynaptic recycling endosome membrane
